Organism: Mus musculus
Source: miEAA, miRTarBase mature

microRNAs (5):
- mmu-miR-466f-3p
- mmu-miR-466q
- mmu-miR-467f
- mmu-miR-6380
- mmu-miR-669c-3p

microRNA set: Xylt1
